Organism: Mus musculus
Source: UniBind robust binding sites (part 2 of 3)
Method: ChIP-seq peaks with a well-placed motif match, within 1000 bases of a transcription start site; from most of the collection's experiments

Genes with a site, most supported first, continued:
ENSMUSG00000104960, Camk2d, Pla2g12a, Ostc, Rpl34, Gm42997, Lef1, Lef1os1, Papss1, Ints12, Gstcd, Ppa2, Gm43254, Tet2, Gm42567, Ube2d3, 4930539J05Rik, Nfkb1, H2az1, ENSMUSG00000105676, Lamtor3, Gm43689, Adh5, Eif4e, Mir1956,
Rap1gds1, Gbp5, Gtf2b, Pkn2, 9530052C20Rik, Gm43646, Selenof, Hs2st1, Sh3glb1, Odf2l, Bcl10, Spata1, Gng5, Prkacb, Dnajb4, Fubp1, Miga1, Rabggtb, ENSMUSG00000065463, Gm43400, Cryz, Tyw3, Lrriq3, Fpgt, Zranb2,
ENSMUSG00000105834, Srsf11, Lrrc40, Gm43362, Rps20, Gm24016, Sdcbp, Nsmaf, ENSMUSG00000086052, Tox, Asph, ENSMUSG00000092724, Trp53inp1, Ccne2, Nbn, Ndufaf4, Ufl1, Map3k7, Ube2j1, 4933421O10Rik, Rars2, Orc3, Slc35a1, Nfx1, Dcaf12,
Sigmar1, Pigo, Unc13b, Tesk1, Tln1, Creb3, Ccin, Gne, Rnf38, Zcchc7, Grhpr, Fbxo10, Dcaf10, Anp32b, Galnt12, Alg2, Sec61b, Nr4a3, Zfp189, Mrpl50, Smc2, Smc2os, Slc44a1, Rad23b, Klf4,
Epb41l4b, Ptpn3, D630039A03Rik, Ecpas, Dnajc25, ENSMUSG00000092345, Ptbp3, ENSMUSG00000046145, Slc31a1, Fkbp15, Prpf4, Cdc26, Wdr31, Alad, Pole3, 4933430I17Rik, Tmem268, Tle1, C630043F03Rik, Kdm4c, ENSMUSG00000085482, Zdhhc21, Ttc39b, Ccdc171, Mllt3,
Gm12631, Focad, Klhl9, Gm26566, Mysm1, ENSMUSG00000086251, Hook1, 9530080O11Rik, ENSMUSG00000085710, Pgm1, Jak1, E130102H24Rik, Ak4, Mier1, Slc35d1, Usp24, Dhcr24, Cimap2, Tmem59, Tceanc2, Magoh, Czib, Scp2, Coa7, Orc1,
Prpf38a, Cc2d1b, Gm12743, Eps15, Cdkn2c, Bend5, Efcab14, Lrrc41, Uqcrh, Ipp, Gpbp1l1, Prdx1, Ccdc163, Mmachc, Eif2b3, Rps8, Gm26330, Snord55, ENSMUSG00000095676, Atp6v0b, Ybx1, Gm37817, Ppcs, Zmynd12, Foxj3,
Frg2f1, Ctps1, Zfp69, Zmpste24, Mfsd2a, ENSMUSG00000086443, Trit1, Ppie, Pabpc4, Akirin1, Yrdc, 1110065P20Rik, Meaf6, Gm12932, Oscp1, Adprs, Clspn, Zmym4, Sfpq, Zscan20, Phc2, Ak2, Rnf19b, Rbbp4, Zbtb8os,
Lck, Iqcc, Khdrbs1, Ptp4a2, Fabp3, ENSMUSG00000073752, Pum1, Srsf4, Epb41, ENSMUSG00000070717, ENSMUSG00000077323, Gm28872, Snora16a, Snhg12, ENSMUSG00000105911, Snora44, Snora73a, Snhg3, Phactr4, Med18, Sesn2, Ppp1r8, Ahdc1, Wasf2, Map3k6,
Slc9a1, Mir5122, Hmgn2, Cep85, Zfp593, Pdik1l, Pafah2, Stmn1, ENSMUSG00000092812, Ldlrap1, Maco1, Tmem50a, Rsrp1, Runx3, Srrm1, Rcan3, Srsf10, Gale, E2f2, Hnrnpr, Cdc42, Usp48, Ece1, Eif4g3, Ddost,
Tmco4, Micos10, Ubr4, Iffo2, Rcc2, Crocc, Szrd1, Fbxo42, Spen, ENSMUSG00000048406, Ddi2, Gm13059, Fhad1, Vps13d, Tnfrsf1b, Tnfrsf8, Mthfr, Clcn6, Fbxo6, Exosc10, Srm, Tardbp, Cenps, Pgd, Kif1b,
Lzic, Nmnat1, Pik3cd, Tmem201, H6pd, Eno1, Errfi1, 1700045H11Rik, Park7, Tnfrsf9, Vamp3, Dnajc11, Thap3, Phf13, Klhl21, Gm9768, Tnfrsf25, Espn, Kcnab2, A430005L14Rik, Dffb, Cep104, Lrrc47, Ttc34, Rer1,
Morn1, Ski, Faap20, Gnb1, Nadk, Slc35e2, Cdk11b, Gm16023, Fndc10, Atad3a, Atad3aos, Vwa1, Mrpl20, Aurkaip1, Acap3, Pusl1, Sdf4, B3galt6, Tnfrsf4, Gm25982, Gm37090, Gm16008, Agrn, Noc2l, Cdk6,
Pex1, Rbm48, Krit1, Ankib1, Akap9, Cyp51, Tmem243, Phtf2, Tmem60, Rsbn1l, A630072M18Rik, Psmc2, Dnajc2, Orc5, 6030443J06Rik, 5031425E22Rik, Gm43566, Pus7, Tomm7, ENSMUSG00000086769, Fastk, Abcf2, Rheb, Galnt11, ENSMUSG00000054116,
Paxip1, Insig1, Gm26608, Rnf32, Nom1, Dnajb6, ENSMUSG00000053121, Selenoi, Tmem214, Agbl5, Ost4, Preb, Slc5a6, Atraid, Cad, Eif2b4, Snx17, Ppm1g, Ift172, Rbks, Babam2, Gm10463, Ppp1cb, Gm43312, Prr14l,
Ywhah, Ctbp1, Fam53a, ENSMUSG00000097271, Slbp, ENSMUSG00000106834, Nsd2, Nelfa, Mxd4, Gm43458, Rnf4, Fam193a, Ablim2, D5Ertd579e, Mrfap1, Zbtb49, Lyar, Bod1l, Gm43020, Gm42555, Gm43184, Gm43183, Tapt1, Gm42984, Qdpr,
Fam184b, 9630001P10Rik, Ncapg, 1600023N17Rik, Dhx15, 9230114K14Rik, Sepsecs, Pgm2, Tbc1d1, Rfc1, Lias, Rpl9, Ugdh, Smim14, Gm43552, ENSMUSG00000107195, Ube2k, Pds5a, N4bp2, ENSMUSG00000106978, Tmem33, Gm40314, Slc30a9, Guf1, ENSMUSG00000107291,
Atp10d, Nfxl1, Slain2, ENSMUSG00000052154, Ociad1, Srd5a3, Cep135, Aasdh, Rest, Polr2b, Noa1, Uba6, Utp3, Grsf1, Dck, Cox18, G3bp2, Uso1, Sdad1, Nup54, Ccdc158, 2010109A12Rik, Ccni, Ccng2, Cnot6l,
Bmp2k, Gm9484, Gm17092, Hnrnpd, Hnrnpdl, Enoph1, Sec31a, 5430416N02Rik, ENSMUSG00000098711, ENSMUSG00000098793, Gm42690, Lin54, ENSMUSG00000088742, Cops4, Hpse, Mrps18c, Helq, Gm43511, Abraxas1, Gm43514, Aff1, Nudt9, Gm43545, Thoc2l, ENSMUSG00000105826,
Lrrc8d, Cdc7, Btbd8, Gm26692, ENSMUSG00000105421, Gfi1, ENSMUSG00000090030, Rpl5, Dr1, Dgkq, Idua, Gtpbp6, Ankle2, ENSMUSG00000104970, Ddx51, Noc4l, Ep400, Gm15559, Pus1, Chek2, Hscb, Pitpnb, ENSMUSG00000099219, Gm27680, Sart3,
Iscu, Gm17122, Ssh1, Git2, Ankrd13a, 4930515G01Rik, Gm57857, Sppl3, Mlec, Dynll1, ENSMUSG00000086368, Triap1, Gatc, ENSMUSG00000094377, ENSMUSG00000096243, Pxn, Rplp0, Gcn1, Bicdl1, Taok3, Fbxo21, ENSMUSG00000088085, Fbxw8, Spring1, Rnft2,
Plbd2, Ddx54, Rita1, Rpl6, Gm26205, Tmem116, Erp29, Mapkapk5, Adam1a, Gm42878, Sh2b3, Pheta1, ENSMUSG00000104719, Ppp1cc, Pptc7, Fam216a, Gpn3, Arpc3, Anapc5, Kdm2b, A930024E05Rik, AI480526, Zcchc8, Denr, Ccdc62,
Ogfod2, ENSMUSG00000085433, Mphosph9, Mtrfr, Sbno1, ENSMUSG00000099144, Snrnp35, Tmed2, Ddx55, Gtf2h3, Eif2b1, Aacs, Ran, Sfswap, ENSMUSG00000104873, Nipsnap2, Psph, Cct6a, Crcp, Asl, Tpst1, Tmem248, Gm6598, Gtf2ird2, Gtf2i,
Eif4h, Abhd11, Gm43372, Tbl2, Bcl7b, Baz1b, Pom121, Rhbdd2, Tmem120a, Styxl1, Mdh2, Ywhag, Ssc4d, Polr2j, Plod3, Znhit1, Serpine1, Srrt, Epo, Gnb2, ENSMUSG00000090873, Spacdr, Mepce, Zcwpw1, Gpc2,
Stag3, Gm43720, Get4, Gpr146, Eif3b, Lfng, Gm43703, Brat1, Sdk1, Wipi2, Fbxl18, Actb, Zfp12, Ints15, Gm42501, Kdelr2, Gm20635, Daglb, Rac1, Aimp2, ENSMUSG00000079109, Smurf1, Pdap1, Bud31, Atp5mf,
Rnf6, Polr1d, Pan3, Pomp, Slc7a1, Gm15409, ENSMUSG00000108207, Gm15408, Hmgb1, Uspl1, Mm2pr, Tex26, Hsph1, Brca2, N4bp2l1, Sem1, Rpa3, Umad1, Gm45062, Samtor, Mdfic, Tes, Gm15473, Capza2, Ing3,
Fam3c, Wasl, Pot1a, Zfp800, Impdh1, Hilpda, Calu, Tnpo3, Nrf1, Cep41, Agbl3, Cyren, Cnot4, Mtpn, Zc3hav1, Ubn2, Fmc1, Luc7l2, Tbxas1, Hipk2, Kdm7a, Gm49041, Mkrn1, Gm10244, Ssbp1,
Trbj2-1, Trbj2-2, Trbj2-3, Trbj2-4, Trbj2-5, Trbj2-7, Trbj2-6, Tpk1, Ezh2, Gm25283, Pdia4, Zfp398, Zfp282, Zfp467, Repin1, Gm44965, Gimap1, Gm28053, ENSMUSG00000044867, Gm7932, Tra2a, Ccdc126, Pals2, Cycs, 5430402O13Rik,
Hnrnpa2b1, Cbx3, Tax1bp1, Gm43966, 9130019P16Rik, Znrf2, Vopp1, Tigd2, Serbp1, Gm4761, Eif2ak3, Krcc1, Mir8112, Rmnd5a, Chmp3, ENSMUSG00000107406, Immt, Gm44771, Polr1a, Ptcd3, Rnf181, Vamp8, Retsat, Elmod3, Kcmf1,
Tmsb10, Pole4, Hk2, Aup1, Htra2, Pcgf1, Mrpl53, ENSMUSG00000087578, 1700003E16Rik, Wdr54, Tet3, B230319C09Rik, Tex261, Zfp638, Exoc6b, Smyd5, Cct7, Pradc1, Dusp11, 4930553P18Rik, Timcc, Tia1, C87436, 1600020E01Rik, Pcbp1,
Snrnp27, Gmcl1, Gm44036, Gfpt1, Isy1, Cnbp, ENSMUSG00000107798, Copg1, Rab7, Eefsec, ENSMUSG00000107561, Sec61a1, Gm44430, Kbtbd12, Mgll, ENSMUSG00000097730, Nup210, Tmem43, Chchd4, Xpc, Lsm3, Slc6a6, ENSMUSG00000108574, Nr2c2, Mrps25,
Lrig1, Tmf1, Arl6ip5, Ppp4r2, Crbn, Itpr1, Bhlhe40, 0610040F04Rik, Arl8b, Edem1, Rad18, Setd5, Gt(ROSA)26Sor, Brk1, Vhl, Irak2, Tatdn2, Sec13, Raf1, ENSMUSG00000107994, Mbd4, Ift122, Washc2, 9530062K07Rik, Marchf8,
Gm44957, Zfp637, Hnrnpf, ENSMUSG00000042087, Gm43863, Bms1, Zfp248, Fbxl14, Kdm5a, Il17ra, Pex26, M6pr, Gm5112, Necap1, Phb2, Emg1, Ptpn6, Gm20531, Grcc10, Rnu7, Tpi1, Cdca3, Usp5, P3h3, Cops7a,
ENSMUSG00000065765, Lpar5, Nop2, 4930417O13Rik, Ccnd2, Itfg2, ENSMUSG00000107946, 2310001H17Rik, Magohb, Gm44958, Etv6, Lrp6, Dusp16, Crebl2, Lockd, Atf7ip, Gm44140, Wbp11, Strap, Aebp2, Recql, Golt1b, Cmas, St8sia1, Etnk1,
Gm22792, Irag2, Kras, Gm15706, Fgfr1op2, Ints13, Med21, Stk38l, Mrps35, Ipo8, 2610017A05Rik, Sinhcaf, ENSMUSG00000085355, Etfbkmt, Cnot3, Tsen34, Mboat7, Rps9, Leng8, D030047H15Rik, Ppp6r1, Gm44878, Tmem238, Rpl28, Isoc2b,
Zfp524, Fiz1, Gm44973, Zfp580, Epn1, Clcn4, Mir5620, Zscan22, Zfp446, Zbtb45, Chmp2a, Lig1, Zswim9, Selenow, Nop53, ENSMUSG00000093249, Dhx34, Ccdc9, Zc3h4, Calm3, Hif3a, Irf2bp1, Sympk, Foxa3, Six5,
Qpctl, Snrpd2, Gipr, Opa3, Fosb, Polr1g, Ppp1r13l, Trappc6a, Bloc1s3, Ppp1r37, Tomm40, Lncob1, Gm16174, Pvr, ENSMUSG00000090075, Zfp180, Zfp94, Kcnn4, Smg9, Zfp428, Irgq, Gm53033, Xrcc1, Rps19, Zfp574,
Dedd2, ENSMUSG00000108523, Erf, Cic, Pafah1b3, Bckdha, Exosc5, Hnrnpul1, Cyp2s1, Gm46015, Egln2, Sertad1, Map3k10, Zfp607b, Zfp850, Fbl, ENSMUSG00000109015, Dyrk1b, Supt5, Rps16, ENSMUSG00000077711, Zfp36, Hnrnpl, Gm44702, Actn4,
Map4k1, Eif3k, Yif1b, Dpf1, Zfp74, ENSMUSG00000063623, Zfp568, Zfp382, Cox7a1, E130208F15Rik, Nfkbid, Usf2, ENSMUSG00000097750, Gramd1a, Uba2, Pdcd2l, Gpi1, Gm12758, ENSMUSG00000086526, ENSMUSG00000086184, Lsm14a, ENSMUSG00000108732, Nudt19, ENSMUSG00000097509, Zfp507,
E130304I02Rik, Uri1, Ccne1, AW146154, Gm20449, Zfp719, Emc10, Garin5a, Pold1, Kcnc3, ENSMUSG00000109491, Vrk3, Zfp473, Atf5, ENSMUSG00000074141, Nup62, Pnkp, Gm15545, Prmt1, Prr12, Rps11, Rpl13a, Pih1d1, Aldh16a1, Ppfia3,
Mtag2, Gm45619, Gys1, Ruvbl2, Plekha4, Ppp1r15a, Bcat2, Dbp, Sphk2, Rpl18, Nomo1, Sergef, Saal1, Ldha, Tsg101, Spty2d1, Gm32031, Zdhhc13, Fancf, Atp10a, Ube3a, Klf13, Mtmr10, Gm45212, Fan1,
Mphosph10, Mcee, Snrpa1, Selenos, Gm45081, Chsy1, Mef2a, Igf1r, Chd2, Chaserr, Gm44734, Slco3a1, AU020206, Det1, ENSMUSG00000108791, Polg, ENSMUSG00000108599, Ticrr, Cib1, Gdpgp1, Ttll13, Furin, Blm, Crtc3, Sec11a,
Pde8a, Rps17, Whamm, Ramac, Btbd1, Il16, ENSMUSG00000085080, Abhd17c, ENSMUSG00000097016, Hikeshi, Eed, E230029C05Rik, Picalm, 2310010J17Rik, Crebzf, Pcf11, Nars2, C230038L03Rik, Ndufc2, Clns1a, Rsf1os2, Emsy, Thap12, ENSMUSG00000086477, Rps3,
Snord15a, Arrb1, Pold3, Lipt2, Pgm2l1, Gm34821, Ppme1, C2cd3, Mrpl48, Rab6a, Fam168a, Relt, P2ry2, ENSMUSG00000110195, Lrrc51, Rhog, Rrm1, Fhip1b, Gm45885, Cavin3, Gm45667, Arfip2, ENSMUSG00000089847, Gm45799, Rrp8,
Ilk, Mrpl17, Rpl27a, Snora3, Ipo7, Zfp143, ENSMUSG00000073867, Wee1, Swap70, Ctr9, Eif4g2, Zbed5-ps, Far1, Pde3b, 4933406I18Rik, Snord14a, Rps13, Gm44777, Nucb2, Rps15a, Gde1, Thumpd1, Eef2k, Polr3e, Mettl9,
ENSMUSG00000053358, ENSMUSG00000053081, Usp31, Ubfd1, Ears2, Dctn5, Palb2, Rbbp6, ENSMUSG00000108452, Kdm8, Xpo6, Atxn2l, Aldoa, Ino80e, Hirip3, Maz, Kif22, Tbc1d10b, Mylpf, Zfp553, Dctpp1, Zfp747, Zfp764l1, Bcl7c, Mir762,
Stx4a, Zfp668, Zfp646, Tial1, Gm32816, Nsmce4a, Plekha1, ENSMUSG00000086108, Chst15, Gm10584, Fam53b, Zranb1, Edrf1, Lrrc27, Stk32c, Gm45328, Gm16201, Zfp511, Tubgcp2, Mtg1, Or12j3, Bet1l, Ric8a, Rnh1, Lrrc56,
Mir210, Phrf1, Rplp2, Tspan4, Polr2l, Ap2a2, Mrpl23, Kcnq1ot1, Nap1l4, Tnfrsf23, Fgf15, Pnpla6, Trappc5, Gm45231, Map2k7, Gm49320, Ccl25, Elavl1, Gm7461, Gm6410, Irs2, Naxd, Cars2, Ing1, Tubgcp3,
4931415C17Rik, Cul4a, Pcid2, Slc9d1, Dcun1d2, ENSMUSG00000107742, Tfdp1, Cdc16, Champ1, Gm16350, Kbtbd11, Gm37844, Agpat5, 2610005L07Rik, Atp7b, Alg11, Vps36, Vdac3, Golga7, Gm45412, Adam9, Tm2d2, Plekha2, ENSMUSG00000110148, Letm2,
ENSMUSG00000043794, Nsd3, Plpp5, Ddhd2, Gm17484, Thap1, Eif4ebp1, Gsr, Gtf2e2, ENSMUSG00000049476, Dctn6, Saraf, Ppp1r3b, Gm45469, Mfhas1, Vps37a, Cnot7, Cfap97, Slc25a4, Acsl1, Casp3, Primpol, Irf2, Gm16675, Ing2,
ENSMUSG00000074357, Cdkn2aip, Spcs3, Fbxo8, Cep44, Sap30, ENSMUSG00000110289, Clcn3, ENSMUSG00000045746, Nek1, Sh3rf1, Klhl2, Tmem192, Gm45242, Pbx4, Ndufa13, Tssk6, Yjefn3, Armc6, Sugp2, Cope, Ddx49, Rex1bd, Uba52, Ell,
Gm45546, Lsm4, Jund, ENSMUSG00000080058, Mast3, Mir7240, Il12rb1, Ccdc124, Map1s, Myo9b, Haus8, Mrpl34, Pgls, Unc13a, Tpm4, Rab8a, Eps15l1, Gm45779, Cherp, Slc35e1, ENSMUSG00000097000, Hmgxb4, Tom1, Gm45822, Mmaa,
ENSMUSG00000097174, Smad1, Otud4, Elmod2, Dnajb1, Adgrl1, Samd1, Il27ra, Rfx1, C330011M18Rik, Gm26887, Nfix, Farsa, Syce2, Hook2, Trir, Fbxw9, A230103J11Rik, 4921524J17Rik, 1700051O22Rik, Dnaja2, N4bp1, Heatr3, ENSMUSG00000055968, Mir7071,
Gm6658, Rpgrip1l, Fto, Mt1, Herpud1, Gm15890, Psme3ip1, Rspry1, Ciapin1, Coq9, Cfap20, Setd6, Cnot1, 4930513N10Rik, Cmtm4, Nae1, Ca7, Ciao2b, Cbfb, ENSMUSG00000064494, Matcap1, ENSMUSG00000110611, Atp6v0d1, ENSMUSG00000104168, Ctcf,
Agrp, Gm5914, Edc4, Psmb10, Slc12a4, Dus2, Ddx28, Nfatc3, Pla2g15, Slc7a6, Slc7a6os, Prmt7, Tango6, Vps4a, Gm16208, Pdf, Cog8, Nip7, Terf2, Mir7075, Nfat5, Nob1, Txnl4b, Dhx38, Dhodh,
Ist1, Ap1g1, Ddx19a, Exosc6, Glg1, Gabarapl2, Kars1, Terf2ip, Wwox, Gm15655, Maf, Cdyl2, Cmc2, Cenpn, Atmin, Gan, Cmip, Mphosph6, ENSMUSG00000074065, Dnaaf1, Hsdl1, Usp10, ENSMUSG00000092329, Mir7687, Cox4i1,
Emc8, Gm27021, Irf8, Map1lc3b, Klhdc4, ENSMUSG00000077421, Piezo1, Cdt1, Acsf3, Gm39271, Ankrd11, 2810013P06Rik, Spg7, Tcf25, Afg3l1, Nup133, Gm45890, Taf5l, Galnt2, 2310022B05Rik, Fsaf1, Gnpat, Sprtn, Exoc8, Egln1,
Tsnax, Tarbp1, Irf2bp2, Rbm34, Itgb1, Gm10722, Gm11168, Gm10717, Tmem123, Birc2, Birc3, Cfap300, Mtmr2, Cep57, Sesn3, Panx1, Med17, Bkgd, Taf1d, Cep295, Chordc1, Zfp426, Fbxl12os, Gm48069, Eif3g,
Dnmt1, Mrpl4, Icam1, Fdx2, Gm49373, Raver1, ENSMUSG00000086016, ENSMUSG00000111497, ENSMUSG00000097439, Keap1, Kri1, Carm1, Smarca4, Ldlr, ENSMUSG00000097155, Prkcsh, Odad3, Zfp653, Gm16845, Gm49318, Ecsit, Acp5, Anln, Matcap2, Septin7,
Eepd1, Zbtb44, ENSMUSG00000111673, Prdm10, 4930517E14Rik, Ets1, Dcps, Srpra, Foxred1, Cdon, Hyls1, Pate2, Tbrg1, Gramd1b, Hspa8, Tbcel, Hinfp, C2cd2l, H2ax, ENSMUSG00000105072, Gm48853, Hmbs, Slc37a4, Rps25, Trappc4,
Cenatac, Arcn1, Ift46, Mpzl2, Sik3, Bud13, Rexo2, Gm5617, Rbm7, Usp28, Dlat, Dixdc1, Fdxacb1, Cfap68, Alg9, Sik2, Rdx, Ddx10, Acat1, Cul5, Gm16124, Rab39a, Ireb2, Fbxo22, Pstpip1,
Tspan3, Hmg20a, Peak1, Snupn, Prmt2ip, Cox5a, Ulk3, Edc3, Clk3, Adpgk, Arih1, Hexa, Parp6, Myo9a, Senp8, ENSMUSG00000074256, Tle3, Rplp1, Kif23, Fem1b, Pias1, 2300009A05Rik, Gm16759, Aagab, Iqch,
Rpl4, Zwilch, Snapc5, Map2k1, Tipin, Dpp8, Clpx, Pdcd7, Kbtbd13, Spg21, Zfp609, Trip4, Csnk1g1, Snx1, Ca12, Ice2, Sltm, Mindy2, Gm10642, Adam10, Polr2m, Tcf12, Zfp280d, Gm27253, Atosa,
Myo5a, Mapk6, 4933433G15Rik, Leo1, Tmod3, Lrrc1, ENSMUSG00000099094, Gclc, ENSMUSG00000065037, C920006O11Rik, Eef1a1, Cdc50a, 4930429F24Rik, Senp6, Phip, Tent5a, Ibtk, ENSMUSG00000103715, Dop1a, Nt5e, Snx14, Syncrip, Tmed3, Morf4l1, Plscr1,
Dipk2a, Chst2, Gm37805, U2surp, Gm28424, Atr, 1700065D16Rik, Atp1b3, Rnf7, Slc25a36, Stag1, Msl2, Cep63, Anapc13, Srprb, Cdv3, Nphp3, Gm33054, Uba5, Acad11, Aste1, Nek11, Atp2c1, Twf2, Dusp7,
Gpr62, Tex264, Rbm15b, Cish, Hemk1, Rassf1, ENSMUSG00000102300, Ifrd2, Gm16343, 4930447F24Rik, Dag1, Rhoa, Tcta, Gpx1, Usp4, P4htm, Arih2, Prkar2a, Nckipsd, ENSMUSG00000025646, Cdc25a, Map4, Smarcc1, Elp6, Scap,
Kif9, Klhl18, Setd2, Lrrfip2, Mlh1, Epm2aip1, Clasp2, Stt3b, Azi2, Golga4, Oxsr1, Xylb, Gorasp1, Ttc21a, Csrnp1, ENSMUSG00000111639, Rpsa, Gm24044, Eif1b, D830035M03Rik, Rpl14, Ctnnb1, Nktr, Higd1a, ENSMUSG00000111079,
Snrk, Abhd5, 1110059G10Rik, Kif15, Tmem42, Gm9856, Gm49323, Exosc7, Zdhhc3, Lars2, Sacm1l, Ppp2r3d, Syp, Rbm3, Rbm3os, Bcor, 5730405O15Rik, Steep1, Ube2a, Ndufa1, Rnf113a1, Sash3, Elf4, Hprt1, Fmr1,
ENSMUSG00000098736, Rpl10, Fam50a, Ikbkg, Fam3a, Mtcp1, Brcc3, Cmc4, Pdk3, Las1l, Nono, Taf1, Ogt, Ercc6l, Jpx, ENSMUSG00000099189, Magt1, Atp7a, Cysltr1, 2810403D21Rik, Cstf2, Gprasp1, Armcx5, Tbc1d8b, Phf8,
Kdm5c, Sh3kbp1, Zrsr2, Siah1b, Piga, Msl3, Hccs, Gm15246, Uty, Rb1cc1, ENSMUSG00000090031, Pcmtd1, Mybl1, Cops5, Cspp1, Ncoa2, Rdh10, Tfap2b, Il17f, Gm20587, Kcnq5, Smap1, Ptp4a1, Prim2, 1700001G17Rik,
Plekhb2, Cnnm3, Cox5b, Rev1, Aff3, Rpl31, Cnot11, Creg2, ENSMUSG00000097083, Uxs1, Tpp2, Poglut2, Bivm, Ercc5, Nab1, Nemp2, Hibch, Asnsd1, Gm28551, Asdurf, Stk17b, Hecw2, Pgap1, Coq10b, ENSMUSG00000103030,
1700066M21Rik, 4930558J18Rik, Kctd18, Sgo2a, Clk1, Casp8, Tmem237, ENSMUSG00000097573, Nop58, Abi2, Raph1, Icos, Ino80d, Ino80dos, Eef1b2, Ndufs1, ENSMUSG00000098850, Gm26457, ENSMUSG00000105060, ENSMUSG00000102140, Idh1, Pikfyve, Rpe, Kansl1l, Acadl,
Lancl1, Bard1, Atic, ENSMUSG00000094050, ENSMUSG00000093843, Tmem169, Pecr, Xrcc5, Rpl37a, Tmbim1, Tuba4a, Dnajb2, Gm28294, Dnpep, Chpf, Tmem198, Farsb, Acsl3, Utp14b, Wdfy1, ENSMUSG00000104497, Dock10, Rhbdd1, Mff, ENSMUSG00000097564,
Agfg1, ENSMUSG00000093782, Trip12, Fbxo36, Mir8096, Itm2c, Gm37152, Pde6d, Cops7b, Gigyf2, Dgkd, Gm19582, Arl4c, Sh3bp4, Agap1, Cops8, Ube2f, Ilkap, Hes6, Ift54, Ndufa10, Capn10, Pask, Ppp1r7, D2hgdh,
St8sia4, Gin1, Ppip5k2, Rnf152, Gm17634, Relch, Pign, Bcl2, Vps4b, Ralb, Ptpn4, Ccdc93, Rab3gap1, Mcm6, Yod1, Mapkapk2, Dyrk3, Srgap2, Fam72a, Dstyk, Mdm4, Gm29257, Pik3c2b, Snrpe, Btg2,
Klhl12, Gm37935, Rabif, Arl8a, Rnpep, Timm17a, Ipo9, Phlda3, Kif21b, Gm15850, Ddx59, 9230116N13Rik, Zfp281, Platr23, Nek7, Ivns1abp, ENSMUSG00000100954, Swt1, Trmt1l, Edem3, 2810414N06Rik, Tsen15, Arpc5, Rgl1, Lamc1,
Glul, Teddm2, Mir8114, Stx6, Acbd6, Axdnd1, ENSMUSG00000049881, Rasal2, Cryzl2, Cop1, Cacybp, 4933417C20Rik, Rabgap1l, Rc3h1, Zbtb37, Gas5, Gm26224, Gm22489, Klhl20, Mettl13, Ccdc181, Dcaf6, Mpc2, Creg1, Gm16565,
ENSMUSG00000102363, Gm37856, Tada1, Pogk, Gm37982, Uck2, ENSMUSG00000102909, Aldh9a1, Mgst3, Hsd17b7, 3110045C21Rik, Uap1, Gm37748, Uhmk1, 4930500M09Rik, Nos1ap, ENSMUSG00000053925, Dedd, Pfdn2, Nit1, Alyref2, ENSMUSG00000094668, Cd48, ENSMUSG00000103083, Opn3,
Chml, Sdccag8, Akt3, Zbtb18, Gm26801, Coq8a, Itpkb, ENSMUSG00000055676, Lin9, H3f3a, H3f3aos, Tmem63a, Srp9, Trp53bp2, ENSMUSG00000073482, Susd4, Disp1, Mia3, Mtarc2, Iars2, Gm37785, Rrp15, ENSMUSG00000097784, Smyd2, Flvcr1,
ENSMUSG00000097845, Atf3, Nenf, Lpgat1, Hhat, Cr1l, ENSMUSG00000099208, Zbtb2, Syne1, Mtrf1l, Nup43, Katna1, Ust, 4930598N05Rik, Shprh, Utrn, Plagl1, Ltv1, Fuca2, Aig1, Abracl, Reps1, Arfgef3, Gm32926, Map3k5,
Ahi1, Myb, Gm33728, Tbpl1, LOC139637970, Stx7, Epb41l2, Echdc1, ENSMUSG00000110830, Rnf146, Gm30698, Cenpw, Trmt11, Hint3, Dse, Nt5dc1, Marcks, Slc16a10, Rpf2, Cdk19, ENSMUSG00000038491, Zbtb24, Mical1, Smpd2, Ppil6,
Cep57l1, Sesn1, Afg1l, Bend3, Mtres1, Cd24a, Atg5, Prdm1, Hace1, Man1a, Gm16998, Hsf2, 4930467K11Rik, Lims1, Septin10, Sowahc, Psap, Vsir, Unc5b, Lrrc20, Sar1a, ENSMUSG00000112581, Vps26a, Srgn, Ddx21,
Gm47257, Ddx50, Dna2, Rufy2, Hnrnph3, ENSMUSG00000045391, Gm31763, Gm32255, Rtkn2, Arid5b, Cdk1, Tfam, Ube2d1, Specc1l, Cabin1, Gstt2, Zfp280b, Pwp2, Pdxk, 2610008E11Rik, Plpp2, Mier2, Cdc34, Med16, ENSMUSG00000095023,
Arid3a, Wdr18, Cnn2, Arhgap45, Polr2e, Cbarp, Pwwp3a, Gamt, Adamtsl5, Rexo1, Klf16, Adat3, Scamp4, Mknk2, Oaz1, Timm13, Slc39a3, Zbtb7a, Eef2, Dapk3, ENSMUSG00000085779, Zfr2, ENSMUSG00000090230, Cactin, Hmg20b,
Mfsd12, Dohh, Nfic, AU041133, 1700028I16Rik, Txnrd1, Gm38560, Cry1, ENSMUSG00000112326, Pwp1, Syn3, 1810014B01Rik, ENSMUSG00000054027, Nup37, Parpbp, Gnptab, Arl1, Gm4925, Utp20, Actr6, Bltp3b, Ikbip, Apaf1, Slc25a3, Nedd1,
Cfap54, Mir1931, Elk3, Amdhd1, Ccdc38, Snrpf, 4933408J17Rik, Metap2, Fgd6, Vezt, Gm49628, Tmcc3, Cradd, Socs2, 5730420D15Rik, Eea1, Atp2b1, Galnt4, Gm48768, Rlig1, E2f7, ENSMUSG00000111968, Osbpl8, Bbs10, Zfc3h1,
Kcnmb4, Kcnmb4os2, Gm31593, Cct2, Cpsf6, Slc35e3, Rap1b, Gm33677, Tmbim4, Llph, Lemd3, Wif1, Gm48435, Gns, Rassf3, Rxylt1, Usp15, ENSMUSG00000099088, Gm4129, Mbd6, Gli1, Shmt2, Prim1, Naca, Atp5f1b,
Snord59a, ENSMUSG00000111947, Gm52965, Stat2, Cs, Coq10a, Ankrd52, ENSMUSG00000088393, Rnf41, Myl6, Myl6b, Rpl41, Cdk2, Sfi1, Gm12735, Rnf185, 8430429K09Rik, Slc35e4, Tbc1d10a, Castor1, Osm, Lif, Mtmr3, Ascc2, Zmat5,
Uqcr10, Ap1b1, Znrf3, Ccdc117, Urgcp, Ube2d-ps, Pold2, Ddx56, Zmiz2, H2az2, ENSMUSG00000085652, ENSMUSG00000073145, Spred2, Actr2, Aftph, Peli1, Ugp2, Tmem17, ENSMUSG00000092626, Commd1, Commd1b, Cct4, Fam161a, Xpo1, Pus10,
Pex13, Vrk2, ENSMUSG00000068314, Pnpt1, Ppp4r3b, Cfap36, Ccdc88a, Mtif2, Sptbn1, Psme4, Mpg, Ubtd2, Nudcd2, Hmmr, Ebf1, Clint1, Lsm11, Thg1l, Cyfip2, Garin3, Trim41, Trim7, Mgat1, Mapk9, Tbc1d9b,
Mrnip, Hnrnph1, Rufy1, Nhp2, Rmnd5b, Trappc2b, Ube2b, Gm12204, Cdkl3, Ppp2ca, ENSMUSG00000093006, 9530068E07Rik, Hspa4, Aff4, Slc22a21, Slc22a4, Tnip1, Anxa6, Gm2a, Slc36a1, Sap30l, 2010001A14Rik, Gemin5, Irgm2, Igtp,
Zfp692, Sh3bp5l, Trim11, 2310058D17Rik, 2310033P09Rik, ENSMUSG00000072898, Zfp867, Zkscan17, 4933439C10Rik, Cops3, Med9, Med9os, Rasd1, Tom1l2, Drc3, Flii, Mief2, Dhrs7b, Tmem11, Usp22, B9d1, ENSMUSG00000060808, Adora2b, Ncor1, Zfp287,
Tvp23b, Map2k4, Zkscan6, Pfas, Ctc1, Aurkb, ENSMUSG00000072809, 9130213A22Rik, Cyb5d1, Naa38, Wrap53, Trp53, Fxr2, Cd68, Senp3, Tnfsf13os, Fgf11, Kctd11, 2810408A11Rik, Neurl4, Gabarap, Phf23, Dvl2, Slc16a13, Arrb2,
Pld2, ENSMUSG00000072768, Mink1, Slc25a11, Rnf167, Pfn1, Spag7, Kif1c, Inca1, Dhx33, Derl2, Mis12, Txndc17, 4933427D14Rik, Gm57849, Ube2g1, Ncbp3, Cluh, Mettl16, Mnt, Tsr1, Mir212, 1700016P03Rik, Mir132, Dph1,
Mir22hg, Pitpna, Nxn, Timm22, Abr, Blmh, Ankrd13b, Nufip2, Traf4, Mir7653, Rpl23a, ENSMUSG00000065676, Bltp2, Poldip2, Vma12, Nlk, Ccnq, Ksr1, Nf1, Evi2b, Utp6, Atad5, Rhot1, Zfp207, Cdk5r1,
Lig3, Gm11423, Rffl, Nle1, AA465934, Pex12, Taf15, Heatr6, Tada2a, Ggnbp2, Usp32, Appbp2, Appbp2os, Bcas3, Brip1, Brip1os, Ints2, Med13, Mir21a, Ypel2, Gdpd1, Gm11479, ENSMUSG00000098943, ENSMUSG00000105025, Supt4a,
ENSMUSG00000084796, Tspoap1, Vezf1, Dgke, Mmd, Cox11, Stxbp4, Utp18, Mbtd1, Nme1, Nme1-nme2, Ppp1r9b, Samd14, Kat7, Gm11520, Zfp652, Zfp652os, Abi3, Gngt2, ENSMUSG00000085578, 4833417C18Rik, Cbx1, Nfe2l1, Cdk5rap3, D030028A08Rik,
Pnpo, Mrpl10, Lrrc46, Npepps, Gm11592, Socs7, Srcin1, Mllt6, Pcgf2, Psmb3, Pip4k2b, Mir8102, Fbxo47, Gm11630, Rpl19, Fbxl20, Stard3, 1700003D09Rik, Pgap3, Zpbp2, Ormdl3, Nr1d1, Msl1, Cdc6, Gjd3,
Igfbp4, Acly, Odad4, Cnp, Kat2a, Rab5c, Stat5b, Atp6v0a1, Plekhh3, Aarsd1, Vat1, Rdm1, ENSMUSG00000065767, Etv4, Gpatch8, Ccdc43, Hexim1, Hexim2, Spata32, Arf2, LOC115487808, Tanc2, Dcaf7, Limd2, ENSMUSG00000075480,
Ftsj3, Psmc5, Ern1, Tex2, ENSMUSG00000099125, 1810010H24Rik, Nol11, Psmd12, Helz, ENSMUSG00000059706, Amz2, Wipi1, Prkar1a, Mtnap1, Vcf1, Rpl38, Nat9, Slc38a12, Fdxr, Fads6, Mrpl58, Kctd2, Atp5pd, Armc7, Tmem94,
Mrpl38, Acox1, Ten1, Ubald2, Snhg16, Snord1c, Mfsd11, Sec14l1, Syngr2, Gm20708, Afmid, Tk1, Tha1, Cant1, Cbx2, Baiap2, Gm11767, Slc38a10, Actg1, ENSMUSG00000093264, Mir6935, 0610009L18Rik, Hgs, Arl16, Mcrip1,
Gps1, Rfng, Slc16a3, Cybc1, Qtgal, Rab10, Dnmt3a, Dnajc27, Cenpo, Ptrhd1, Ncoa1, Pfn4, Fam228b, Sf3b6, Atad2b, Rhob, Laptm4a, Matn3, Ttc32, Rdh14, Mycn, Trib2, ENSMUSG00000097580, Rock2, Hpcal1,
Gm49326, Cpsf3, ENSMUSG00000062352, Iah1, Ywhaq, Gm4419, Klf11, Rrm2, Kidins220, ENSMUSG00000113774, Rps7, Adi1, Eipr1, Dld, Hbp1, Sypl1, 4933406C10Rik, F730043M19Rik, Polr1f, Bzw2, Ankmy2, Crppa, ENSMUSG00000091007, Arl4a, Arl4aos,
Dock4, Zfp277, Immp2l, Dnajb9, Mir5627, Heatr5a, Dtd2, ENSMUSG00000064489, ENSMUSG00000112412, Sptssa, Snx6, Psma6, Brms1l, Mipol1, Prps1l3, Trappc6b, Klhl28, Togaram1, Prpf39, Fancm, Gm47870, Lrr1, Mgat2, Rpl36al, Pole2,
Gm47545, Nemf, Sos2, 3110056K07Rik, Timm9, 2700049A03Rik, Gpr135, Cdc50b, Prkch, Ppp2r5e, Sgpp1, Syne2, Hspa2, 4930426I24Rik, Fntb, Tmem229b, Pigh, Vti1b, Zfp36l1, ENSMUSG00000112545, ENSMUSG00000097729, Sipa1l1, Gm48242, Dcaf4, Acot2,
Pnma1, Ptgr2, Rnf113a2, Abcd4, Ylpm1, Mlh3, Acyp1, Fos, Gpatch2l, Irf2bpl, Gstz1, Pomt2, Snw1, Gtf2a1, Gpr65, Foxn3, Gm47196, Efcab11, Tdp1, Psmc1, Trip11, ENSMUSG00000093579, Atxn3, Ubr7, Gm20604,
Gon7, Gm28051, Ddx24, Papola, Ccnk, Setd3, Slc25a29, Begain, Wdr20, Gm26912, Tecpr2, Cinp, Gm48405, Traf3, Cdc42bpb, Mark3, 2810029C07Rik, Gm15996, Klc1, Atp5mj, Adss1, Siva1, Jag2, Crip2, Tedc1,
Zfp386, Sp4, Wdr37, Gm48374, Gtpbp4, Heatr1, Lgals8, ENSMUSG00000065158, Tbce, Mplkip, Sugct, Elmo1, Zscan12, Zscan26, ENSMUSG00000082396, H4c11, H2bc22, H2ac22, ENSMUSG00000106281, Prss16, H2bc12, H2ac12, ENSMUSG00000104608, Gm11333, Zfp322a,
H2ac10, ENSMUSG00000105109, H2bc9, H2bc8, H2ac8, ENSMUSG00000104771, H2bc4, H2ac6, H1f2, H2bc3, H2ac5-ps, H1f1, Acot13, Tdp2, Uqcrfs1, Wrnip1, D930007J09Rik, Cdyl, Fars2, Lyrm4, ENSMUSG00000114665, Riok1, Cage1, ENSMUSG00000114638, Bloc1s5,
Gm47400, Eef1e1, Slc35b3, ENSMUSG00000096932, Tfap2a, Pak1ip1, A730081D07Rik, Elovl2, Hivep1, Tbc1d7, Gfod1, Mcur1, Cd83, 5033430I15Rik, Atxn1, Fam8a1, Nup153, Kif13a, Tpmt, Kdm1b, Dek, ENSMUSG00000114681, Zfp169, ENSMUSG00000053181, Phf2,
ENSMUSG00000086889, Ippk, Spin1, Sema4d, Auh, Simc1, Higd2a, Nop16, Cltb, Faf2, Sncb, Nsd1, Rgs14, Prr7, B4galt7, B230219D22Rik, Idnk, Gm48295, Gkap1, Qng1, Spata31d1e, Tut7, ENSMUSG00000114354, Ercc6l2, Zfp367,
Gm47513, Cdc14b, 1810034E14Rik, Cdk20, ENSMUSG00000113696, Slc71a2, ENSMUSG00000110393, Uqcrb, Ramacl, Ptdss1, Mterf3, Rsl1, Zfp457, Zfp58, Zfp87, Gm26965, Zfp748, 9430065F17Rik, Ube2ql1, Ice1, Mrpl36, Trip13, Brd9, Cep72, Pdcd6,
Gm46430, Gpr150, ENSMUSG00000089827, Cetn3, ENSMUSG00000097793, Tmem161b, A230107N01Rik, Rasa1, Atg10, Zcchc9, Msh3, Dhfr, Serinc5, Mtx3, Arsb, Gm47210, Scamp1, Ap3b1, Gm9776, Wdr41, Zbed3, Aggf1, Iqgap2, Gfm2, Nsa2,
Ankra2, Utp15, Ptcd2, Mrps27, Mccc2, Gtf2h2, Ccdc125, Kdg4, Ccnb1, Mast4, Ppwd1, Cenpk, Lrrc70, Kif2a, 3830408C21Rik, Zswim6, Smim15, Ercc8, Ndufaf2, Depdc1b, ENSMUSG00000090358, Pde4d, Gm48876, Mir449c, Cdc20b,
Arl15, Gm10734, Emb, Paip1, Flnb, Rpp14, Pxk, Pdhb, Cfap20dc, 4930455B14Rik, Cep15, Gm49355, Thoc7, Il3ra, Gm48163, Gm21738, Kcnk5, Ecd, Fam149b, Anxa7, Usp54, ENSMUSG00000099966, Zswim8, Ndst2, Camk2g,
Gm30108, Samd8, Vdac2, Comtd1, A430057M04Rik, Gm32307, Zmiz1, Gm47920, Gm47921, Ppif, Mir7672, Pde12, ENSMUSG00000096052, Appl1, Ccdc66, Uqcc5, Capn7, Sh3bp5, Eaf1, Mettl6, Hacl1, Btd, Gm49387, Dph3, Oxnad1,
Ercc6, Mapk8, Gm49024, Ccser2, Ghitm, Ptger2, Gm49364, Psmc6, Gch1, Mapk1ip1l, ENSMUSG00000114977, ENSMUSG00000021846, Ap5m1, Exoc5, Ttc5, Tep1, Gm26782, Osgep, Apex1, Zfp219, Gm49086, Supt16, ENSMUSG00000097533, Chd8, Mettl3

Transcription factor: Hif1a (hypoxia inducible factor 1, alpha subunit)
